Organism: Gallus gallus
Source: Gene Ontology annotations
Aspect: molecular function
Evidence codes: IBA biological aspect of ancestor; IEA electronic annotation

Genes annotated directly (2):
- KCND2 (potassium voltage-gated channel subfamily D member 2): enables, IBA; IEA
- KCNIP2 (potassium voltage-gated channel interacting protein 2): contributes to, IEA

GO term: A-type (transient outward) potassium channel activity
Enables the transmembrane transfer of a potassium ion by an outwardly-rectifying voltage-gated channel that produces a transient outward current upon a step change in membrane potential.
Identifier: GO:0005250
Parent terms: is a outward rectifier potassium channel activity
